Transcription factor: Hand2 (heart and neural crest derivatives expressed 2) (part 3 of 3)
Species: Mus musculus
Database: TFLink, small- and large-scale evidence

Targets, continued:
Hsd3b7, Mreg, Dbt, Chaf1a, Tmem181a, Abhd15, Ogfod1, Commd5, Capn1, Fam53a, Rnf38, Man1c1, Wdr81, Ppp4r1, Cacnb4, Nkiras2, Aimp1, Snrpg, Thyn1, Coa7, Hpcal1, Kat2a, Zfp623, Prr12, Abca6,
Mindy4, Wwc2, Vgf, Cpxm2, Lmntd1, Fam219b, Creld2, Rab39a, Suco, Traj45, Spryd7, Fbxw7, Anapc1, Adam32, Pcbp4, Mapk15, Slc25a27, Fgd6, Zscan2, Arhgap1, Akr1a1, Tmem126b, Cul5, Dab2, Rab35,
Rflna, Ndufs6, Pbdc1, Qtrt1, Cmtm7, Osbpl8, Rnf7, Gsap, Scel, Atp6v1d, Opa1, Zdhhc2, Dmac2, Zhx3, Chst8, Ccdc62, 2810021J22Rik, Nbl1, Anks1, Lrrc17, Nagk, Fgd1, Clptm1l, Emp2, Fam76a,
Tspyl1, Zdhhc21, Gorab, Syvn1, Dynlt1, Arpp19, Akirin1, Bysl, Zfp715, Il31ra, Plin2, Akirin2, Marchf10, Vrk1, Tmem63b, Primpol, Jmy, Gprasp1, Hoxb3, Agpat2, C1rl, Cyb5r4, Srpk2, Mtpn, Sp100,
Dnajc18, Acsl4, Clasp1, Canx, Kdm8, Nuak1, Axin1, Rnf8, Uxt, Smcr8, Nudt6, Kbtbd4, Nat2, Gprc5a, Zfp142, Fsd1l, Kifap3, Ostc, Pla2g15, Itpripl1, E2f3, Aqp8, Pakap, Ephb6, Nup93,
Zfp119a, Stk24, Cyp2j6, Tpm3, Tnfaip1, Acer2, Rab1a, Zfp706, Tmem205, Gpx1, Mrps18b, Flnb, Ppm1j, Casz1, Dglucy, B3gat3, Hagh, Ankrd28, Trpv4, Ctnnbip1, Gprc5b, Scfd2, Commd6, Thap3, Taf1c,
Dnttip2, Vma21, Umad1, Itpk1, Thsd7b, Gadd45a, Cartpt, Gtf3a, Card11, Ppan, Serping1, Slc5a6, Eif4enif1, Gorasp1, Lrrcc1, Morn5, Eif2d, Fchsd1, Ift122, Serpina3a, Trim47, Gmip, Setdb2, Aldh5a1, Ppp4r3b,
Il6ra, Mark4, Stx4a, Mc5r, Commd1b, Slc25a46, Rab23, Vamp5, Ndufa9, Ywhaq, Zfp974, Rimklb, Tmem147, Xrcc4, Dnajc10, H1f1, Unc80, Slc12a2, Ano10, Carmil1, Runx2, Sec11a, Rbmx, 3110070M22Rik, Serpina3i,
Pknox1, Mgat3, Smim26, Nt5m, Helz, Fxn, Glmp, Vkorc1, Coxfa4l3, Ilrun, Lrba, Ubac1, Sod2, Ca2, Cops4, Crip2, Cttn, Arsk, Bcl9, Coro1c, Ap5s1, Brwd3, Mt2, Rbm14, Dctd,
Socs2, Pms1, Bbs7, Mstn, Cdk8, Dgkd, Tent5a, Kif3a, Scnm1, Klhl20, Zfp760, Kifbp, Hsd17b12, Gchfr, Ggt5, Micu2, Tpp1, Prpf8, Prkaca, Dis3l2, Gbf1, Bcl2l13, Exoc4, Fras1, Pdhx,
Serpinb8, Adcy9, Dennd2c, Tfe3, Tfrc, Mrps2, Sec23b, Tcea3, Rngtt, Rpgrip1, Matn4, Tmem106c, Tnfrsf10b, Tmed8, Sptan1, Lpl, Anapc11, Snrpe, Neu3, Lvrn, Ntrk2, Ccdc88c, Lpar1, Rnf181, Ccdc43,
Spata7, Prpf4, Pdpn, Trim5, Hif1an, Isl1, Epg5, Erich1, Slco5a1, Cbarp, Fbxl12, Hddc3, Znrf1, Stat5b, Mpp2, Ints5, Entpd1, Stard13, Hspe1, Spred1, Prmt9, Adprhl1, Hoxa10, Urod, Trmt13,
C1qtnf7, Gopc, Cep295nl, Mdn1, Tspan14, Ptprn2, Flad1, Ulk1, Mnat1, Nfrkb, Slco4a1, Mest, Rybp, Sema7a, Pex11b, Stag2, Rad52, Mib1, Ppp1cb, Wfdc6a, Plat, Tyro3, Tmem64, Top1, Arhgap20,
Slc12a4, Zfas1, Ccdc117, Iah1, Snapc2, Sik2, Rassf8, Rab7b, Slc9a5, Gpr88, Commd2, Dhodh, Hcrtr1, Gfpt1, Arsa, Fermt2, Ppp1r13l, Edar, Gtf3c6, Acap1, Srebf2, Capza1, Capzb, Enkd1, Ehhadh,
Prex2, Abca9, Lig4, Zfp825, Dcaf5, Tomm20, Robo2, Slc43a2, Lmo4, Pate2, Herpud2, Ndufaf5, Dcaf17, Slc22a23, Tor1aip1, Kat7, Fuca1, Parp10, Tnni2, Crim1, Hmgxb4, Dop1b, Rbm12b2, Gfi1b, Wdr45b,
Zfc3h1, Wbp4, Tnfrsf18, Nherf1, H2ac12, Ebf1, Snapc5, Crem, Elf4, Nxph3, Gjc2, Art5, Maml3, Mkrn1, Tst, Wdr75, Ttyh3, Ptgr2, Mfap3l, Frmd6, Cfdp1, Strbp, Pum3, Fam219a, Zmiz1,
Clpp, Uros, Cpa6, Zfp384, Gdf7, Lhfpl2, D930048N14Rik, Cggbp1, Zscan21, Nfatc2, Kdelr3, Nup42, Ctnnb1, Mnt, Hsp90ab1, Zbtb6, Tlcd2, Aoc1l3, Snupn, Stag1, Dnmt3b, Scrt1, Zfp286, Or13c7c, Espl1,
Ankmy2, Sowahc, Bicd1, Impa1, P2rx4, 1700010I14Rik, AI854703, Klhl11, Arap1, Mei1, Vnn1, Foxj1, Kiz, Impa2, Cebpb, Dis3, Otulinl, Col6a2, Inafm1, Malt1, Crtc1, Slc38a1, Asap2, Arhgap42, Strn4,
Ptdss1, Vopp1, Men1, Katnal2, Lrrn2, Cdc14b, Agpat4, Fam120b, Lgals9, Clk2, Srrt, Vps35, Alg2, Nlk, Ifi211, Pepf, Rala, Cdh24, Ccne1, Usp18, Dhx9, Taf1a, Gpr108, Wnk1, Tll1,
Ckb, Tmem39b, Nfatc4, Trip11, Ca13, Taf3, Hipk4, Ubn1, Fam131a, Zfp729b, Ptprf, Lamp1, Gtf2ird1, Ptk7, Nhlrc1, Lrp2, Lmna, Nrxn2, Slc8b1, Slc46a3, Met, Gucy1b1, U2af1l4, Zbed3, Fam174c,
Frem3, Zscan25, Prpsap1, Slc19a2, Gmpr2, Pak6, Yars1, Tfap2c, Caprin1, B230217C12Rik, Osbpl11, Slc16a4, Atf6, Mtss1, Txn2, Tmco1, Cacng7, Rbm12b1, Pdcd2l, Pomgnt1, Orc2, Brf2, Nhsl2, Nlrc3, Higd2a,
Ido1, Dpy19l1, Btbd6, Zmym4, Rspry1, Ywhab, Strn, Fkbp14, Msi2, Pde6d, Ncald, Dmwd, Ptbp1, Fhip2a, Blvra, Oaz1, Nfx1, Traj32, Ttc34, Ppp1r3e, Ces1a, Rapgefl1, Atp1b1, Cyth1, Arhgap11a,
Stat5a, Ccnd3, Smad4, Tbc1d25, Gsta4, Ftcd, Srp19, Dusp15, Alkbh8, Tceal9, Tbata, Slc10a7, Ogn, Dcbld1, Arf3, Ankrd42, Slco3a1, Cimip3, Mapkapk5, Adrm1, Rpp40, Hadha, Kctd12, Hacd4, Vps50,
Ehd3, Eif2a, Ogfod2, Spmap2l, Slc9a2, Eif1, Faf2, 4931422A03Rik, C1galt1, Arrdc2, Kcnq5, A630023A22Rik, Pura, Usp22, Tspan15, Dapk2, Diaph2, Mitf, Sar1a, Rasa3, Emx2, Ing5, Ubqln1, Disp3, Lcp1,
Dclre1a, Trim13, Ano5, Micu3, Nelfb, Stkld1, Slc38a9, Reps1, Klc1, Tnpo3, Ruvbl1, Med11, Gm21969, Egln2, Npy1r, Fbxo32, Rgs22, Tmem128, Gosr2, C1ra, Mtmr6, Pcid2, Bcat2, Aldh6a1, Clcn7,
Fkbp9, Magoh, Vil1, Micall2, Med1, Zfp791, Noa1, Fastkd1, Epc1, Pdik1l, Dstyk, Elmo2, Gstm1, Shisa4, Ubiad1, Septin4, Bckdhb, Commd1, Ppp6r3, Creld1, Napepld, Stard3, Uxs1, Dus4l, Scn3b,
Tmem176a, Gabrb3, Flacc1, Pald1, Trim37, Usp35, Hdhd5, Camsap2, Lyrm1, Tsr1, Lrrc10b, Pih1d2, Chuk, Hdac6, Pnpla7, Foxp4, Dipk1c, Aldh3b1, Nav1, Rad9b, Pomp, Cox5b-ps, Polr2g, Drgx, Cdhr1,
Adra1b, Dusp13, Miga1, Sypl2, Tma7, Atp2b1, Fcor, Ccdc146, Dsg1a, Mms22l, Ascc1, Amdhd1, Atxn2l, Polr3a, Edf1, Necab3, Tmem131l, Pdcl, Myof, Zfp54, Gpx3, Srsf5, Gm4952, Mtres1, Nenf,
Thg1l, Acad11, Calm3, Zfand5, Klhdc4, Ifrd1, Dll3, Arap3, Copg2, Dnajc28, Uba3, Rxfp1, Ppil6, 2610021A01Rik, Eef1a1, Mt3, Lpar2, Dact1, Sumo2, Spg7, Hrh1, Ccnd2, Hdc, Sec16a, Pcdhgb6,
Zfp958, Rdm1, Fancc, Hspd1, Gps2, Ranbp2, Sos2, Hps5, Tbl1xr1, Ppp2r3a, Abca7, Tgfb2, Frg1, Dpy19l4, Cox14, Trpm5, Dnai3, Cetn4, Lmod2, Cfap52, Zfp937, Anp32e, Inip, Erbb3, Tert,
Phactr3, Kcnc1, Ascl5, Slc16a13, Tmtc2, Sh3glb2, H2bc22, Epb41l2, Pnpt1, Ccdc148, Inhca, Zfp523, Slc39a9, Gm43738, Gpr85, Slc50a1, Zeb2, Ago2, Matr3, Cnot11, Gm8206, Pabpc1, Zdhhc24, Otx1, Ninj2,
Sfr1, Trib3, Gm14410, Map2k3, Zyg11b, Rbp7, Tmem40, Dnajc9, Inhbb, Ankrd39, Prr3, Tmf1, Kansl1l, Gna12, Klhdc8b, Pold3, Rffl, Fgf2, Cdkn2c, Zfp64, Kctd17, Hoxd1, Ift56, Endov, Tbkbp1,
Sqle, Myl7, Trpm7, Zfp869, Mapk3, Lcmt2, BC024978, Yaf2, Mgrn1, Nprl3, Polb, Slc4a8, Lyzl1, Mylip, Mob4, Podxl, Fgl2, Npc1, Yjefn3, Lrrc4c, Cdc42ep1, Sec24c, Qsox1, Armc1, Slc25a28,
Ctbp2, Ube2q1, Cpz, Myo7a, Slc39a10, Cry2, Cox7c, Rtl6, Axl, Cert1, Frem2, Prss43, Tlcd1, Pcmt1, Gm2a, Gm26920, Trpm1, Traj22, Atg2a, Hivep2, Mdh1b, Zfp959, Vkorc1l1, AI987944, Hic1,
Ccdc150, Mpst, Dvl3, Etfrf1, Samd12, Msrb1, Rnf182, Smim20, Snx21, Cfap36, Pafah1b3, Fzd8, Txndc9, BC049762, Mettl24, Glyr1, Mrpl52, Mdk, Nudc, Cnn3, Rnps1, Dennd1a, B4galt3, Rab11b, Mcpt8,
Cab39, Polr1a, Larp4b, Pradc1, Klhl25, Ppp1r7, Odad4, Gamt, Adgrb3, Sacs, Cdc42se2, Zfp94, Prim1, Cd72, Fkbp7, Med18, Drc10, Riiad1, Tmed7, Ptp4a1, Pm20d1, Rnf139, Aifm1, Smg7, S100a13,
Uqcr10, Ilk, Nln, Lims2, Syt14, Hey2, Zfp322a, Ncbp2, Kctd10, P2rx5, Lhfpl6, Klhdc2, Chrnb4, Vps11, Spz1, Cxxc1, Taf15, Jag1, Mien1, Chd1, Sacm1l, Mrps16, Spats1, Tecrl, Cdk14,
Rab43, Per2, Gli2, Cog8, Lrrfip1, Ndufa12, Ift52, Tcp11l1, Gnptg, Npepl1, Lrp1, Mettl14, St3gal3, Arpc5, Gsdme, Hivep1, Naa50, Slc25a35, Mbnl3, Chst2, Tmem33, Ubxn7, Api5, Slc66a3, Cox17,
Mrps10, Aldh1b1, Sbf2, Fos, Sin3a, Yipf3, Anks6, Ddx17, Elk3, Sec22a, Trim26, Zfp180, Zfp784, Prrg4, Apol9a, Etv2, Ehd2, Ube2g2, Msrb3, Ythdf1, Itga5, Afg3l2, Herpud1, Otud7b, Mrps27,
Pcx, Tpcn2, Zfp609, Ccl2, Fam110d, Msl3l2, Hint2, Prkra, Lman2l, Gk, Mydgf, Tspyl4, A630095N17Rik, Snap91, Ankrd33b, Apex1, Spry1, Eml6, Alkbh1, Msx1, Rd3l, Rbm5, Ctnnd1, Fgf15, Spata3,
Ppp2r5b, Cyth3, Tigd2, Timm17a, Nckipsd, Sra1, Akr1e1, Calml4, Rin2, Pole2, Fbxo36, Crnkl1, Herc4, Lysmd4, Tacc3, Wdr5, Sun2, Naxe, B4galnt4, Rxfp3, Hexd, Slc2a6, Synj2, Lactb, Fam227a,
Patj, Slc12a6, Gng5, Prnd, Mov10l1, Cmc2, Psmb1, Pramel12, Grn, Mtx3, Vps26c, Rpl23a, Snrpb, Mtg2, Wasf2, Tbc1d15, Tnfrsf1b, Rpe, Gmps, Farp1, Pik3r4, Tmem88, Strap, Dguok, Narf,
Phf1, Myocd, Uckl1, Cd80, Sgtb, Spmip7, Peds1, Rgp1, Gmcl1, Dipk1a, Rsph3b, Mamdc2, Dnajc1, Ddhd2, Ptgfr, Abca5, Atr, Stoml1, Ppp1r3c, Nosip, Bloc1s5, Mrps11, Slc1a5, Gm3336, Alox12,
Entrep1, D2hgdh, Mmp14, Ccdc63, Tmem171, Lnx1, Scara5, Dnajc7, Upf3a, Nkain4, Myl3, Nudt21, Dtymk, Adat1, Ankrd52, Scg5, Rnf20, Tmem258, Mbnl2, Clmp, Col9a2, Slc22a21, Ripor3, Arhgap28, Il12b,
Rpf1, Rwdd3, Sec63, Ifi27l2b, Ric8b, Tfpt, Ctxn2, Rhoc, Mlf1, Lfng, Edem1, Akt1, Tomm70a, Mfap5, Dmap1, Slc25a45, Nfs1, Slc25a19, Nudt18, Reln, Sh2b3, Zfp91, Tmed4, Hspb7, Atoh1,
Surf1, Kank1, Ctdp1, Cyp39a1, Wls, Polr3b, Bclaf3, Fndc1, Pdia5, Elmod1, Cox16, Bri3, Gas7, Ece2, 4921508M14Rik, Myl9, Derl2, Snrpd3, Plekhh2, Atp2a2, Gm20390, Smg5, Mblac2, Ino80b, Ikzf5,
Calm1, Jph1, Thoc6, Nova1, Nsmce3, Igf2bp3, Adgre5, Ap3d1, Ptpa, Plod1, Cdkn2a, Emb, Rec8, Cmklr1, Paip2b, Alg1, Nicn1, Ern1, Gosr1, Dbndd2, Adamts1, Cdc25c, Pip5kl1, Iqsec1, Sec11c,
Smc1b, Ptpn5, Ltn1, Gm20730, Ppp1r14a, Cenpa, Ankrd55, Nup37, Cltb, Ctsk, Rasgrp3, Alg8, 1810010H24Rik, Inka2, Slc9a9, Elavl2, Tmem169, Cdk12, Cdnf, Nherf4, Fdx1, Pnn, Fimp1, Aifm2, Ell,
H2ac7, Myadml2, Cdk15, Nsd1, Ppp4r3a, Fndc4, Flvcr2, Got2, Tshz3, Zdhhc1, Zfp976, Ctbs, Cyp17a1, Tpr, Cetn2, Nelfcd, Eif3e, Lonrf1, Dhrs3, Mrpl44, Mcm10, Pdss2, Nipsnap3b, Fbln1, Lcor,
Chchd6, Omp, Atad5, Cdkl2, Xntrpc, Senp5, Pan3, Klf5, Atp10d, Rab39b, Homer2, Coro1b, Trub1, Srpk3, Clcc1, Ubald2, Mfap1a, Mri1, Trmt6, Snx33, Lrrc51, Rpl32, Lmnb1, Ciao1, Eef2k,
Brsk2, Acadvl, Smu1, Tmt1a, Psrc1, Unc119b, Taf13, Spast, Gzf1, Stk3, Zbtb38, Cfap97, Tmed2, Nopchap1, Gba2, Nup58, Ampd3, Rpn1, Cacna1e, Rhbdf2, Dnal4, Cfi, Meaf6, Tmem95, Lrrn3,
Golm2, Fus, Rb1cc1, Grwd1, Iscu, Tgfbrap1, Kdm5d, Styx, Slfn9, Nt5c2, Trmt112, Isg15, Otub2, Oasl2, Dnah7a, Lrig3, Mtor, Sinhcaf, Cacna1b, Ncapg2, Axin2, Gipc1, Tmed3, Dnajc24, Zfp808,
Bche, Dlg2, Tmem53, Cyth2, Itgav, Gls, H2ac18, Iws1, Dzank1, Scyl1, Zscan20, Zfp777, Vsnl1, Armh4, Per1, Il16, Sema6b, Slc25a42, Ado, Cnih4, Nthl1, Brms1, Wnt2b, Kdm3b, Fgd4,
Zbtb20, Cgn, Aldoa, Dusp4, Tfcp2, Lamb3, Sec22c, Dynll1, Timm21, L3mbtl2, Trim17, Son, Hspa12b, Pet100, Atp5po, Wfdc3, Htra2, Prmt7, Smim17, Abhd8, Tspan6, Serinc2, Ahdc1, Lage3, Rsbn1,
Phykpl, Farsa, Mlip, Map4k4, Prpf6, Galm, Zic5, Zfp105, Myom1, Trim69, Lonp2, Mtnr1a, Morc3, Pcyox1, Kbtbd12, Nav2, Clca3a1, Osbp, Smad9, Lancl2, Ube2o, Taz, Adamts2, Tdrd3, Depdc1b,
Mier2, Ptpn3, Pigl, Hars1, Carnmt1, Tbc1d14, Slc6a4, Pdzd7, H2-Aa, Zcchc10, Dpf3, Trio, Pxdc1, Zfp763, Map3k5, Nat9, H2bc3, B3galnt1, Fbxw4, Zfp746, Dpp8, Ipp, Nup133, Psap, Pin1,
Rps6, Fbrsl1, Ddx19b, Vps25, Tmem135, Adpgk, Pgm5, Nsun2, Fads1, Cmpk1, Daw1, Catspere2, Ifi35, Adarb1, Macrod2, Rap1a, Traj46, Trp53i11, Mob1a, Aff1, Camk2d, Mettl16, Fen1, Atp5mf, Cdc34,
Cdk2ap1, Stx12, Mlec, Tmem39a, B3galt6, Aph1b, Trip4, Mettl21a, Dctn6, Ndufb2, Zc3h13, Gm14305, St6galnac4, Npm1, Aurkaip1, Ube2w, Prox1, Dhx30, Rras, Zbed4, Carhsp1, Supv3l1, Saal1, Ccdc13, Pot1a,
Pigt, Usp42, Zfp580, Zbtb10, Agtrap, Ltbr, Gcnt1, Vamp8, P2rx3, Hyal3, Zfp213, Acat1, Btbd16, Tbrg4, Ckap2l, Vdac3, Itpkc, Arhgdib, Mthfsl, Adam19, Mrps22, Puf60, Eps8l2, Id3, Hspb6,
Sox5, Pax5, Kcnq4, Vegfa, Mmp2, Rapgef2, Zfp358, Taf4, Ccdc39, A530016L24Rik, Ddx52, Chchd1, Ttll12, Mtmr10, Zfp420, Mis18bp1, Zfp712, Fam111a, Usp33, Cystm1, Rasd2, Abca1, Asic5, Brd2, Ero1b,
Fhl4, E2f6, Alpl, Trim16, Vps18, Kdm4a, Ebf3, Tmem115, Pdgfa, Nup210, Parn, Cenpn, Chrna3, Lbr, Rftn1, Sys1, Ccdc85a, Cfap210, Cenpo, Fgfr3, Efna1, Xndc1, Ccdc120, Zfp507, Gm20532,
Adprh, Bud31, Lss, Spink13, Ablim3, Cfap97d1, Il33, Herc1, Tas2r41, Rasa1, Cdk5rap3, Nit1, Dpm1, Madd, Ppargc1a, Aldh1l2, Wnt7a, Riok2, Ppfibp2, Epha2, Cobll1, Gpr137b, Klhl15, Mt1, Aarsd1,
Dio2, Cyb5d1, Oxr1, Oga, Cdc23, Qars1, Rbsn, Pabpc4, Zfp710, Rogdi, Eif5b, Marcksl1, Fkbp2, Ulk2, Col14a1, Sfrp4, Grem2, Abhd18, Zmynd8, Nptxr, Mrps28, Pou2f2, Sstr2, Sspn, Tha1,
Ferry3, Ube2b, Slc25a34, Nrip1, Zcchc8, Dtx3, Serpina10, Rbm11, Izumo4, Gmnn, Fstl3, Smc6, Nxt1, Mybl2, Dctn3, Zfp292, Ube2c, Trim72, Mtcl2, Cotl1, Pgam2, Pfdn5, Bdnf, Acss1, Ociad2,
Cracr2a, Pgbd1, Zkscan2, Lnpk, Kdm1b, Pierce2, Alox5, Cimip5, Usp28, Tle1, Nfkb1, Zeb1, Mrpl55, Cirbp, H1f4, Sart3, Repin1, Ggcx, Nwd1, H2-Q7, Dennd4c, Zfp943, Srrm1, Endod1, Hdac4,
Pdlim5, Sp3, Irf2, Tsc22d1, Wtap, Cpeb3, Mastl, Fktn, Pgrmc1, Zng1, C1qbp, Plscr3, Lctl, Chmp1a, Ccdc116, Gtpbp4, Exoc1, Xpnpep3, Clspn, Mgme1, Eeig2, Pard3, Prdx1, Inpp4a, Gnai2,
Ampd1, Tbc1d23, Amigo3, Ubap2l, Hopx, BB014433, Mplkip, Mlx, Cnr1, Tbc1d8, Zfp114, Tmem94, Pigyl, Fam204a, Ppp1r35, Tab2, Gm14326, Rmp64, Galnt15, Mindy3, Rrp8, Fndc3a, Trmt5, Ube2l6, Ddn,
Sec61g, Nudcd3, Zfp319, Agbl3, Plekhh3, Zbtb4, Mxi1, Grpr, Zfp553, Ier5, Ddx56, Mrpl50, Alkbh4, Odad3, Dtx2, Zfp764, Mrpl36, Mbd2, Ddx27, Gpn3, Arhgef3, Mtch1, Hpf1, Ticam2, Dph3,
Ralbp1, Mef2b, Dtx3l, Psmd8, Cacng2, Ube4a, Adam9, Ang, Tyw3, Ranbp9, Ube2j1, Stub1, Grik4, 4933406P04Rik, Pcare, Gm43552, Mospd1, Apc, Maff, Adcy10, Adsl, Glis1, St8sia6, Robo1, Rnf114,
Rtkn2, Adrb2, Klf10, Gm20661, Bace2, Vps13d, Setd1a, Vash2, Zfp458, Ubl3, Galk1, Cntd1, Porcn, Slc6a6, Lgals8, Zfp748, Npr1, Mycbp2, Mageb3, Map2k4, Dclre1c, Snx16, Adgb, Arfgef3, Tiparp,
Mutyh, Tapt1, Bmyc, Nomo1, Fundc1, Gbp4, Cdo1, Mboat1, Mtfr1, Dctpp1, Ank1, Tmc6, Prokr2, Sult6b2, Upf2, Mcm3, Cfap184, Larp1, Dgkg, Timm44, Tmem43, Ovca2, Kcnab3, Fubp1, Tars1,
Ibtk, Osgep, Grid2ip, Acp2, Slc45a4, Cdin1, Tjp1, Sptbn4, Ca7, Hdac5, Syne1, Gatad2b, Phf23, Itfg1, Ice1, Gtpbp2, Usp30, Acin1, Gpaa1, Tagln2, Tmsb4x, Pde1b, Dpcd, Elovl7, Fdxacb1,
Foxp1, Msh5, Ncoa5, Slc72a1, B3galnt2, Tmem179, Tnrc18, Zfp456, Gucd1, Utp3, Hsph1, Npy, Pitpnb, Purb, Mast4, Atg101, Tbc1d7, Sh3kbp1, Tnfaip8l1, Gm20449, Hsbp1, St3gal4, Nqo2, Dnph1, Thoc2l,
Rps27, Fam3a, Ctbp1, Cxcr4, Rtf2, Nmi, Actn2, Rita1, Rab4b, H2ac21, Pex12, Bcl2l2, Phf19, Fbxo8, Ndufa13, Larp4, Gnl3l, Bend4, Tuba1b, Fam110a, Ankrd16, Borcs8, Tomm5, Asb7, Letm1,
Cmya5, Yy1, 9430015G10Rik, Kxd1, Zfp622, Nynrin, Procr, Tacc2, Ifnar2, Lrrc8c, Fam107b, Rgl1, Marchf4, Dpp9, Ssr3, Zfp672, Slc38a2, Fkrp, Igsf9b, Ranbp10, Rdh5, Efs, Gbp9, Mettl9, Tob1,
Il3ra, Rsph14, Mettl1, Faah, Neurl1a, Zfp646, Ankra2, Jpt2, Rnf24, Elavl1, Ensa, Smagp, Dph5, 3425401B19Rik, Snx4, Ankhd1, Chst1, Sypl1, Pld1, Ddost, Akr1c20, Dtna, 2310009B15Rik, Togaram1, Frg2f1,
Spon1, Borcs5, Tgm2, Hip1, Tmem44, Lmf1, Slc35f5, Ak3, Gm20715, Elapor2, Reck, Trim8, Asb2, Gm10718, Arfgef2, Atg10, Ttf2, Tmem141, Bcs1l, Tm9sf4, Ugdh, Duoxa1, Rhot2, Psmb4, Cops2,
Rras2, Gtf2f1, A130057D12Rik, Tsr2, Parl, Tdrp, Lrrc56, Prkca, Gak, Gca, Nde1, Heg1, Fam53c, Sez6, Trim24, Chd8, Sema6d, Med22, Selenon, Itsn2, Rhpn1, Phkg2, Tsen54, Mapkapk3, Gemin2,
Fcgr3, Trim25, Usf1, Marchf5, Ahsa2, Apc2, Fez1, Agt, Myl6, Fgf9, Cox6c, Pcif1, Lrmda, Aacs, Gm12830, Slc6a2, Usp3, Xirp1, Cpne3, Lrch1, Cbll1, Urm1, Snx8, Zfp263, Mga,
Rars1, Amn1, Celf2, Coa5, Ccna2, Tmem82, Kdr, Zfp101, Naga, Clpb, Rasa4, Sbno1, Nup35, Snrnp48, Hoxa9, Tada2a, Kirrel1, Grep1, Chrdl2, Pold1, Csnk1a1, Uchl5, Irf9, C2cd5, Pfn1,
Tedc2, Grcc10, Psmb7, Dalrd3, Taf11, Cul3, Wdr70, Snrpb2, Sigmar1, Trmt10a, Gm49486, Zfp933, Jade3, Cep78, Sertad4, Ncln, Ddx51, Glt8d2, Tmem45a, Vps51, Tmem69, Tpsab1, Rassf3, Fhip2b, Zfp35,
Nek2, Cars1, Rps6ka3, Paqr3, Gm20517, Hepacam2, Amz2, Med28, Ldlrap1, Adamts10, Pcbp2, Polr2k, Crebl2, Bap1, Pld6, Otulin, Tbc1d9b, Sorbs1, Zfp454, Kmt2d, Irx2, Tmem132a, Zfp658, Cast, Ciao3,
Zfp799, Nup214, Slc60a2b, 6030469F06Rik, Tcf7, Synj2bp, Lrriq3, Tpd52l1, Mgat2, Samd14, Svep1, Naglu, Fkbp3, Rela, Natd1, Pwp1, Map3k6, Lef1, Wdr74, Smarcd2, N4bp1, Trim59, Cyp1b1, Calb2, Sgpp1,
Xpo1, Foxo1, Rps3a1, Galt, Brinp2, Glce, Sox11, Sf3b4, Sf1, Arl6ip1, Rxra, Hexb, Impdh2, Kansl2, Isoc2b, P4ha2, Lrig1, Naa30, Eva1b, Rbfox3, Ggct, Pcdhgc3, Babam2, Fam124b, Actg1,
Lsm12, Pcnx4, Eif2s1, Ttpal, Gen1, Susd4, Casq1, Cdc42, Mtdh, Yipf4, Calhm5, Atg16l2, Yae1d1, Plau, Med14, Nell2, Atosb, Snap29, Rmnd5b, Abcb9, Ccar1, Lipg, Csnk2b, Il17re, Fam220a,
Psmd14, Arc, Mnd1, Bdp1, Mtap, Bcl7b, Zfp810, Cryzl2, Prkcd, Clptm1, Lipt2, Pask, Stk10, Ift38, Fam178b, Tia1, Zfand3, Casp8, Rev3l, Myh11, Tcerg1, Klhl17, Zfp239, Rnasel, Megf6,
Nanos1, Zfp709, Avp, Ndufs3, Tut7, Ift70a1, Naa12, Lca5, Sparc, Meiob, Psenen, Prrx1, Pax2, Vps36, Cybc1, Tceanc2, Ptprk, Dna2, Cdh22, Vps29, Klrg2, Chac1, Amer3, Rab6b, Decr2,
Gpr107, Zfp773, Pphln1, Bicd2, Ttc38, Ralgps1, Tbc1d9, Mlf2, Ptpn9, F8a, Nfkbid, Eef1g, Srsf2, Hist1h2ap, Pop4, Crebzf, Stk17b, Zfpl1, Hlcs, Fryl, A530084C06Rik, Mrpl9, Adar, Eif3i, Rpgrip1l,
Chtf8, Mrrf, Igsf9, Pdlim1, Trpc4ap, Dnajc19, Wdr35, Nedd4l, Spata6, Tram2, Cenpf, Atg2b, Lbh, R3hcc1l, Garin1a, Slc10a3, Rnf214, Wfs1, Rps23, Zmat2, Fahd2a, Gnb1, Cmtm4, Fat1, Inafm2,
Nr2c2ap, Rock2, Mrps5, Abcg1, Prdm10, Wdr73, Acd, Cux1, 4930404H24Rik, Rbpjl, Lyst, Prmt3, Tax1bp1, Spaca9, Zfp975, Gm20521, Stx6, Smim10l1, Hnrnpa2b1, Trp53rkb, Yipf1, Tmem203, Vax2, Zfp511, Map3k10,
Pex13, Phf24, R3hdm2, Rps6kb2, H2ac11, Cfap77, Snd1, Rhbdd3, Olfm1, Ndufb10, Sema3f, Pitpna, Slc75a1, Tmem183a, Dusp7, Hcn1, Pak4, Slc35e1, Rapgef3, Nt5dc1, Fnip2, Aar2, Ppig, Lacc1, Sf3a2,
Lsm4, Tnnc1, Tlcd3a, Drc12, Cd28, Tll2, Tpp2, Sfpq, Borcs7, Top6bl, Arl1, Slc39a8, Sspo, Nob1, Zkscan5, Sh3gl3, Syde2, Mapk9, Os9, Zfp790, Mier3, Banf1, Kif7, Rpl36a, Irf2bpl,
Nek3, Clcf1, Fhod3, Etv5, Hs3st5, Ptgis, Angel1, Mrpl17, Wdr24, Bbs1, Slc6a9, Mad2l2, Sbk2, Urb2, 4933424G06Rik, Rnf103, Spata21, Pkdcc, Tdrd7, Ndufa11, St3gal6, Dph7, Fntb, Rps9, Dnah7b,
Entpd7, Mitd1, Igf2bp1, Ccdc40, Peak1, Gorasp2, Ercc1, Ogdh, Plpp4, Rnf149, Zbtb11, Ppp1r42, Telo2, Fabp7, Ano2, Scp2, Dctn2, Ccdc184, Gbp11, Gm15446, Sh3tc1, Sumo3, Akap8, Cyb5d2, Tdp2,
Syngap1, C2cd3, Selenoi, Stk35, Pdha1, Rrm2, Oxsr1, St8sia2, Coq8b, Rab40b, Pias2, Det1, Stk36, Hsdl2, Sec14l1, Inppl1, Slc20a1, Qser1, Smurf1, Dync2i1, Morc2a, Ctu1, Mia3, Coasy, Ppfia3,
Serpine2, Fam171a1, Fbxl15, Plcb2, Tnpo1, Ccm2, Eny2, Dph6, Cachd1, Fbxo9, Sla, Tac1, Mecr, Lims1, Rhof, Vcp, Acsl1, Ints3, Fut4, Txlna, Smarce1, Dclre1b, Arhgap26, Npsr1, Herc6,
Plin4, Fam221a, Tmem70, Anp32a, Smpd2, Mau2, Gbp7, Tmem116, Atp5mc2, Xpot, H2bc4, Map9, Tufm, Bcl6b, Rdh16, Myl12a, Gm42957, Tshz2, Npy6r, Dleu7, Tubb2a, Prkd3, Pcolce, Mims2, Mnmip1,
Pgam1, Srrm3, Lrrc59, Mob3c, Ccdc50, Tril, Slc16a5, Zfp513, Ssu72, Gcfc2, Kcnq3, Fem1c, Wbp2, Supt7l, Zdhhc6, Psma6, Ccp110, Ccnq, Zmynd12, Limch1, Gabarap, Cdk4, Pdhb, Ptcd1, Mfge8,
Cep57l1, L1cam, Anapc10, Klhl23, Cyb5r1, Tmem59, Pax9, Gm20403, Nr1d2, Phlda1, Vcpkmt, Atf7ip2, Trdj2, Mr1, Zcchc17, Bora, Fkbp10, Arhgef40, Zfp217, Lrrc66, Zfp422, Gm29394, Mrps9, Prrg2, Eno1,
Barhl1, Atg14, Trim44, Kat5, Pcna, Dnajb3, Uqcrh, Zbtb35, Rsph1, Mepce, Stum, Mettl5, Tmem170, Tesk2, Plch1, Nipa2, Cd36, Trmt61a, Tpbg, Best1, Intu, Zfp189, Champ1, Top2b, Zbtb40,
Atpaf2, Sumf1, Usp6nl, Wdr76, Rps25, Nptx2, Rpl6, Csde1, Derpc, Ubr1, Pcgf3, Snn, Zup1, Sdk2, Sfxn5, Hmgb1, Wnt11, Tef, Usp47, Sephs1, Pdcd5, Sumf2, Wdr41, Egfl7, Ctnna2,
Tgtp1, Plekha7, Ccne2, Kctd15, Was, Cops8, 2700049A03Rik, Ndrg3, Mapt, Nlrp10, Wipi2, Ptger1, Tcea2, Pfkfb1, Klhl12, Dpy19l2, Cdk5r1, Atp10a, Fcgr2b, Rai1, Gnpda2, Tspan18, Cacna1g, Slc30a9, Sdad1,
Spta1, Suds3, Cntnap1, Lasp1, Dhx38, Lad1, Mfsd8, Dpysl4, Pelo, Lix1l, Ippk, Washc3, Krit1, Pcbp1, Dot1l, Trnau1ap, Mat2b, Pwwp2b, Ppp5c, Abhd11, Slx1b, Bbs12, Tmem8b, Rfc1, Myom2,
Bet1, Aph1c, Tnfsf8, Rbm6, Ptpn13, Vps13b, Terf2, Rdh14, Ndufc1, Slc1a3, Mrpl2, Gm17324, Spata13, Pde8a, Eif3k, Psmd3, Sugct, Polr1b, Nubpl, Ogfrl1, Ssh1, Usp1, Ano7, Nat8f1, Frmd8,
Fam163b, Gm9958, Smarcad1, Clic1, Scyl3, Matn3, Vav2, Git2, Evi5l, Lgals1, Kcna6, Parp4, C7, Ate1, Kcnc3, Dnajb11, Ca9, Rgs5, Grk4, Brdt, Tmod1, Ghr, Hmox1, Susd6, Serpina6,
Pla2g12a, Smyd4, Tarbp2, Alyref, Osbpl2, Asph, Tubb5, Diaph3, Mical3, Pdcd4, Wif1, Oxct1, Hcfc1, Junb, Adck5, Tead3, Gatd1, Mab21l3, Ndufs1, Uqcrc1, Slc4a1, Fzd5, Cfap410, Dpf2, Agap1,
Ccdc66, Ctsc, Vangl1, Rcor3, Slc26a6, Bcan, Gm4841, Reep3, Parp2, Cic, Anxa2, Mrpl48, Sox9, Pcdh10, Lipt1, Chek2, Txnrd3, Tcf19, Engase, Map3k8, Pik3ip1, Drosha, Hmg20a, Ngrn, Mrgpre,
Zcrb1, Zbtb9, Snw1, Esd, Ndufa6, Stard8, Btf3, Grb2, Eva1c, Cdc123, Tnni1, Ssbp3, Wnt5b, Meis1, Spdye4b, Sbds, Slc35b2, Tp63, Uqcc6, Plagl1, Taf8, Dusp16, Ifi204, Tesmin, Chd6,
Aspa, Nrg2, Or10aa1, Emc3, Gabpb2, Cmtm8, Spag5, Dnaja1, Nup205, Gucy1a1, Tgfb1, Zic4, Gm16253, Mcub, Utp4, Strip2, Spink10, Napa, Taok3, Fam187a, Sipa1, Smim3, Nus1, Ap3s2, Tnfrsf11a,
Sh3bgrl3, Unc119, Gfra2, Trim27, Dab2ip, Slc10a6, Dhrs9, Bcl2l12, Calm2, S100a11, Pde7b, Agfg2, Trappc6b, Gm10643, Zfp282, Cplane2, Chst10, Dars2, Nek7, Sp2, Mettl27, Kcnab2, Lhfpl7, Klc4, Pno1,
Plekha1, Aplp2, Ttll6, Slc35a3, Mcam, Ttc21a, Cpne4, Dlg1, Cerkl, B230307C23Rik, Tnk2, Tex22, Adcy2, Rpl15, Mccc2, Mkrn3, Pvalb, Gda, Cuta, Adamts6, Cyb561d1, Ppp1r16a, Lsm8, Stox2, Pars2,
Rarres2, Zfp408, Tmem161a, Prss41, Mcpt4, Ngdn, Cbx1, Lrtm1, Heca, A430033K04Rik, Eif1a, Kcnb2, Aatk, Pard6b, Efl1, Card10, Cbl, Mtif3, Mphosph9, Qdpr, Trip13, Rbm15b, Itgb2, Rps14, Zfp276,
Neu1, Rpn2, Hsd17b14, Palm3, Agps, Ahnak, Smim7, Rpusd2, Gcdh, Rmi2, Plac8l1, Hinfp, Mblac1, Ly6g6f, Sult1a1, Umps, Pla2r1, Dnah14, Nop14, Dlgap1, Ctxn1, Zfp184, Sgsm1, Zfp65, Drc7,
Epm2a, Ung, Osbpl7, Zfp442, Grb14, Usp13, Trf, Cmc1, Ereg, Tnfaip8l2, Rhod, Mecom, Ndc1, Ndrg1, Eif2ak4, Dlgap4, Zfp429, Cul1, Usp27x, Cd46, Csgalnact1, Alg5, Tmem107, Card19, Il20rb,
Lclat1, Fetub, Nono, Utp18, Hdac7, Lysmd2, Tfip11, Nhlrc3, Tmtc3, Nectin3, Pten, Mab21l1, Scd1, Nip7, Cecr2, Adamtsl3, Tgoln1, Thsd4, Slc25a32, Amotl2, Ttc12, Cdc26, P2rx6, Sh3tc2, Lman2,
Cep126, Slc27a4, Sprtn, Mapk14, Dock7, Yeats4, Fancb, Yes1, Sun3, Mvd, Eps15l1, Etfb, Islr2, Depdc1a, Frs2, Mfsd2b, Stip1, Tmem223, Atp5f1a, Tomm40l, 1700069L16Rik, Zhx1, Exosc8, Hnrnpl, Tbc1d13,
Il7, Vpreb1a, Glod4, Fam13a, Cdc25b, Glmn, Tbc1d19, Edc3, H2ac23, Mogat1, Rnf168, Mb, Nudt8, Prrc1, Pced1b, Mdm4, Rhno1, Zfp764l1, Plcb4, Ccdc15, Trib2, Pir, Aste1, Serinc4, Fto,
3300002I08Rik, Tyw1, Zfp638, Rad51b, Osbp2, Tnks, Mroh1, Meltf, Mgst2, Rhbdl2, Rin3, Dner, Mtmr9, Vdac1, Lap3, Galc, Rfx5, Tmem220, Rraga, Aknad1, Suclg2, Dhx33, Ercc3, Gphr, Wwtr1,
Dmd, Dhx40, Timp3, Plec, Czib, Rilpl2, Dpf1, Ddx54, D630045J12Rik, Tinf2, Anapc4, Glis2, Atp6v0e, Cadps2, Cln3, Sowahb, Tmem260, Dcun1d1, Ramacl, Pithd1, Tbp, Pafah1b2, Bhlhe40, Ak4, Smim5,
Gtpbp8, Slx4ip, Leo1, Creg1, Fancg, Eri3, Slc39a2, Gemin5, Gap43, Emc4, Zfp316, Aox3, Nup54, Ubash3b, Oas1c, Zc3h15, Gk5, Cactin, Mon1b, Snrpa, Aldh3a2, Sgce, Pigu, Tmem179b, Agpat1,
Spink4, Smad6, Nudt16, Ap1b1, Loxl1, Gm20695, Xkr4, Ccrl2, Rpl23, Drd2, Mrps33, Sorl1, Pik3ca, Lsmem1, Pigp, Nsg2, Zfp970, Katnal1, Mbtps2, Ftl1, Akap9, Zar1, Fhit, Acy1, Btbd19,
Ccdc30, Zfp663, Rpl22l1, Wrn, Gpr35, Dnaaf19, Manba, Ift46, Lypd6, Rad51c, Mocs3, Lyrm4, Mrpl42, Cct8, Fbxl21, Pgap1, Tmem63a, Ndufb5, Trim45, Dcun1d3, Pde10a, Glipr1, Kctd2, Taf9b, Zbtb41,
Ik, Nsd3, Prdx6, Ttll8, Frmpd1, Havcr2, Akt2, Dydc1, L3mbtl3, Lox, Grb10, Atp6v0a1, Prkar1a, Daxx, Pstk, Akr1b1, Gpx7, Tubgcp6, Cnnm4, Bfsp1, Efna5, Arhgap23, Smad2, Get1, 2610318N02Rik,
Lamb2, Plpp1, Ulk4, Dusp8, Cwc22, Fbxw10, Tiprl, Kcnmb1, Nars1, Pfas, Eda2r, Cfap119, Apbb1, Ccdc157, Sertad1, Msh4, Xpa, Mapk8ip3, Hoxd13, Fyttd1, Edrf1, Slc39a3, Bccip, Trp53bp1, Efcab9,
Mlkl, P3h1, Plk3, Myo19, Gys1, Yif1b, Clic5, Gdf6, Plagl2, Thoc3, Recql4, Lrrc49, Cox5b, Copb2, Prpf18, Des, Ccl7, Tbx20, Mrpl10, Ube2e3, Zmym2, Rac3, Asb18, Wdr6, Dipk2a,
Tsen2, Zfp944, Sco2, Gstt3, Cntnap2, Dhfr, Lzic, Tpd52l2, Tom1l1, Cd55, Tesk1, Asl, Secisbp2l, Olr1, Dnah9, Xpc, Pnkd, Wdr46, Rnf44, Pank3, Tbce, Cep68, Igsf23, Apbb2, Vars2,
Adig, Cstad, Serf2, Serpina3n, Irx1, Ttc4, Dst, Tent5b, Socs7, Man1a2, Dennd1b, Foxo6, Prxl2a, Fam227b, Pigv, Hdlbp, Gdpgp1, Cep85l, Eif4e2, Nsun4, Prickle1, Dcp1b, Zfp451, Zcchc3, Emg1,
Sim2, Tnrc6a, Ehd1, Fxr1, Erap1, Pa2g4, Kdm1a, Zfp24, Fbl, Utp23, Rbm18, Nos1, Rps26, Zc3h3, Pla2g12b, Syt11, Zfp36l2, Gfm1, Ppp1r11, Cox4i1, Pfkp, Ly75, Arfrp1, Hoxd9, Gpatch4,
Sdr42e1, Lrrc28, H3c1, Psmb2, Zfp182, Zfp770, Pts, Lck, Actr3b, Anxa7, Scgb3a2, Cdk5rap2, Sh3d19, Csdc2, Churc1, Sdhaf2, Bend7, Slc25a51, Imp4, Slc35c1, Trim14, Srsf1, Stx8, Piezo2, Tbc1d1,
Gm21992, Clic4, Spsb3, Gm12258, Reep4, Cdc42se1, Gm28557, Cops5, Lrrc42, Gnptab, Ier3, Cacnb1, Lats2, Carm1, Crlf2, Mthfd2l, Zcchc14, 3110001I22Rik, Prrc2c, Art3, Srgap1, Abcc1, Xrcc2, Plppr5, Nifk,
Rrs1, Eefsec, Zfp62, Wsb1, Slc16a9, Eif2b4, Slc38a7, B4galnt3, Zfp85, Hspb9, Mrps14, Cacna1s, Pomk, Ice2, Rfxap, Oat, Capn7, Cuedc2, Acot7, Ryk, Phka2, Ssb, Fam72a, Clasp2, Ephx2,
Spry2, Dhrs11, Nol10, Il1rl1, Fbxo10, Bsdc1, Ypel4, Arl13b, Rab20, Lin9, Apol11a, Nqo1, Map2k7, Fhdc1, Epb41l3, Arrb1, Ptpn23, Mrpl22, Cd274, Fuz, Pebp1, Surf4, Gtf2h2, Kcnk3, Camsap1,
Eci2, Mier1, Cdiptos, Vcan, Add1, Cacfd1, Scarb1, Metrnl, R3hcc1, Impg1, Mrpl38, Bzw2, Zmym5, Med4, Nr1h3, Pld2, Cfap100, Akap11, Glipr2, C1ql1, Syt8, Rpl22, Atox1, Chrm3, Psme2,
Pdk3, Gsto1, Cttnbp2nl, Ndufs5, Ly86, Invs, Pofut1, Mn1, Rgs12, Adcyap1r1, Fam91a1, Ifitm2, Dnajc13, Man1a, Cpsf4, Elovl5, Ubap2, Pbxip1, Dtwd1, Stra6l, Atl1, Sephs2, Tubd1, Dennd5a, Dpy19l3,
Dck, Entr1, Gpd2, Pik3r2, Atf7ip, Gbp5, Meak7, Prpf40b, Tmem200b, St14, Gpc6, Wscd2, Hars2, Zfp606, Art4, Nphp1, Tlcd3b, Mrpl41, Eci1, Atrn, Gm3625, Bola1, Tfb1m, Cdh18, Mvk,
Ndnf, Stxbp6, Gm10382, Aig1, Sord, Nxph1, Slc2a1, Ints13, Pfkfb2, Zfyve1, Med27, Cbr2, Bola3, Tbl3, Dhx57, Ccdc192, Hnrnpf, H2bc9, Zzef1, Ssbp2, Cep112, Zfp524, Rpl37a, Tbc1d8b, 4933430I17Rik,
Spidr, Gm11146, Donson, Ppwd1, Eif1ad, Knop1, Shoc2, Ccdc122, Gypa, Tmtc1, Eef1akmt3, Plgrkt, Gabrb2, Rhog, Nom1, Smim30, Eif2ak3, Smg6, Rai14, Ank2, Foxc1, Ttn, Ktn1, Rcbtb1, Mindy2,
Rfk, Ror2, Gm43720, Vps41, Bcar3, Slc22a4, Hsd17b7, Fam193a, Gpatch2, Tcf12, Mzt2, Ran, Hsd17b3, Trim38, Abhd14a, Riok3, Extl1, Atic, Arl8a, Anxa6, Sgcg, Mcu, Shc1, Rnft2, Nek1,
Ccdc186, Lrp4, Pex16, Armc10, Atp7a, Homer1, Fn1, Pmp22, Khdrbs1, Dennd2d, Tspan4, Plekhj1, Sarm1, Hnrnpk, Atg5, Trmt10c, Ralgds, Atp5mj, Rxrg, Angel2, Cpm, Tmem41b, Mfap1b, Jam2, Usp4,
Shroom4, Hmgcr, Acat2, Bcas3, Chmp5, Eif4ebp2, Vps35l, Use1, Dus2, Plekha5, Scyl2, Arb2a, Dbil5, Slc4a11, Camta2, Ism1, Ggn, Gad1, Nexn, Faxc, Zkscan6, Mrpl19, Wdr4, Leap2, Tgtp2,
Dnaaf4, Scamp5, Gabarapl2, Zfp536, Psma1, Cobl, Podn, Fars2, Cemip, Dlx2, Ddx18, Cisd2, F2r, Hira, Inhba, Lats1, Ddt, Ino80d, Elp6, Rpl5, Taf1b, Ganab, Ccndbp1, Gtpbp1, Bmpr1b,
Insrr, Suv39h2, Daglb, Mgat1, Slc49a3, Agl, Mtx2, Eif4g3, Adra1a, Lyrm2, Elac2, E2f5, Plekha8, Cog1, Pank1, Rora, Septin1, Klf16, Txnl4a, Hoxd10, Rmc1, Ftsj3, Adam17, Nrg4, Mrpl16,
Paics, Gng8, Soat2, Snx24, Cse1l, Dusp19, Nuggc, Slc41a1, Stk38l, Itga3, Poc5, Ssr2, 6430550D23Rik, Eno3, Idh3g, Nkrf, Hypk, Zfp235, Tysnd1, Cep290, Mtco2, Zfp560, Abca4, Tbcel, Catsperg1,
Stard6, Inpp5k, Bak1, Atp6v0e2, Mxra8, Gramd2b, Iqcc, Ash1l, Pak2, Pdgfra, Adgra1, Mb21d2, Gnl2, Rbms2, Dbf4, Mybbp1a, Tmem65, Fbxl9, Aip, Myg1, Pecam1, Fbxw8, Capza2, Sgpl1, Exo1
